Organism: Homo sapiens
Source: miEAA, miRTarBase mature

microRNAs (5):
hsa-miR-30c-5p, hsa-miR-30e-5p, hsa-miR-30b-5p, hsa-miR-30d-5p, hsa-miR-30a-5p

microRNA set: ANKRA2
